Nitrogen iModulon
Escherichia coli K-12 MG1655, iModulonDB, dataset modulome

Regulator: Nac
Function: Nitrogen metabolism under nitrogen limitation
Category: Nitrogen Metabolism
Overlap with the known regulon: precision 45%, recall 35%
Method: independent component analysis of an RNA expression compendium
Expression variance explained: 0.33%

Member genes:
- ydcJ (b1423): DUF1338 domain-containing protein YdcJ [Function unknown]
- ydcS (b1440): putative ABC transporter periplasmic binding protein/polyhydroxybutyrate synthase [Inorganic ion transport and metabolism]
- ydcT (b1441): putative ABC transporter ATP-binding protein YdcT [Inorganic ion transport and metabolism]
- ydcU (b1442): putative ABC transporter membrane subunit YdcU [Inorganic ion transport and metabolism]
- ydcV (b1443): putative ABC transporter membrane subunit YdcV [Inorganic ion transport and metabolism]
- patD (b1444): gamma-aminobutyraldehyde dehydrogenase [Energy production and conversion]
- ddpF (b1483): putative D,D-dipeptide ABC transporter ATP-binding subunit DdpF [Inorganic ion transport and metabolism]
- ddpD (b1484): putative D,D-dipeptide ABC transporter ATP-binding subunit DdpD [Inorganic ion transport and metabolism]
- ddpC (b1485): putative D,D-dipeptide ABC transporter membrane subunit DdpC [Amino acid transport and metabolism]
- ddpB (b1486): putative D,D-dipeptide ABC transporter membrane subunit DdpB [Amino acid transport and metabolism]
- ddpA (b1487): putative D,D-dipeptide ABC transporter periplasmic binding protein [Amino acid transport and metabolism]
- yedL (b1932): putative acetyltransferase YedL [Transcription]
- nac (b1988): DNA-binding transcriptional dual regulator Nac [Transcription]
- serA (b2913): phosphoglycerate dehydrogenase [Amino acid transport and metabolism]
- gltB (b3212): glutamate synthase subunit GltB [Amino acid transport and metabolism]
- gltD (b3213): glutamate synthase subunit GltD [Energy production and conversion]
- yrhB (b3446): putative heat shock chaperone [Function unknown]
- yhjE (b3523): putative transporter YhjE [Inorganic ion transport and metabolism]
- asnA (b3744): asparagine synthetase A [Nucleotide transport and metabolism]
- ymdG (b4737): protein YmdG
